# ERBB4 (erb-b2 receptor tyrosine kinase 4)

Organism: Homo sapiens
Source: PTMsigDB
Category: kinase substrate sites from in vitro kinase-to-phosphosite screens

Substrates and sites (80):
- YBX1 (Y-box binding protein 1): Y162
- PDLIM1 (PDZ and LIM domain 1): Y321; Y306
- EGFR (epidermal growth factor receptor): Y1172
- BCLAF1 (BCL2 associated transcription factor 1): Y509
- SEC16A (SEC16 homolog A, endoplasmic reticulum export factor): Y2015
- PHLDB2 (pleckstrin homology like domain family B member 2): Y851
- RBCK1 (RANBP2-type and C3HC4-type zinc finger containing 1): Y220
- ERBIN (erbb2 interacting protein): Y733
- NBN (nibrin): Y679
- LRBA (LPS responsive beige-like anchor protein): Y1110
- PTTG2 (pituitary tumor-transforming 2): Y111
- BAIAP2 (BAR/IMD domain containing adaptor protein 2): Y164
- ANP32A (acidic nuclear phosphoprotein 32 family member A): Y148
- HBS1L (HBS1 like translational GTPase): Y58
- RPL9 (ribosomal protein L9): Y180
- HTATSF1 (HIV-1 Tat specific factor 1): Y650
- TJP1 (tight junction protein 1): Y830; Y986
- HNRNPLL (heterogeneous nuclear ribonucleoprotein L like): Y34
- EDC3 (enhancer of mRNA decapping 3): Y225
- HSP90B1 (heat shock protein 90 beta family member 1): Y677
- EPRS1 (glutamyl-prolyl-tRNA synthetase 1): Y950
- LMNA (lamin A/C): Y45
- YTHDF2 (YTH N6-methyladenosine RNA binding protein F2): Y37
- CASC3 (CASC3 exon junction complex subunit): Y263
- SDAD1 (SDA1 domain containing 1): Y483
- POLR2B (RNA polymerase II subunit B): Y845
- SRRM2 (serine/arginine repetitive matrix 2): Y2693
- MFAP1 (microfibril associated protein 1): Y276
- EPB41L2 (erythrocyte membrane protein band 4.1 like 2): Y623
- PAF1 (PAF1 component of Paf1/RNA polymerase II complex): Y136
- EIF3C (eukaryotic translation initiation factor 3 subunit C): Y884
- RBM3 (RNA binding motif protein 3): Y117; Y125; Y127; Y129
- GYG1 (glycogenin 1): Y315
- GAB1 (GRB2 associated binding protein 1): Y657
- HNRNPUL1 (heterogeneous nuclear ribonucleoprotein U like 1): Y68
- HNRNPA2B1 (heterogeneous nuclear ribonucleoprotein A2/B1): Y131; Y247
- EMD (emerin): Y161; Y167; Y94; Y95
- CFAP97 (cilia and flagella associated protein 97): Y292
- OTUD4 (OTU deubiquitinase 4): Y373
- ARHGAP5 (Rho GTPase activating protein 5): Y1109
- MATR3 (matrin 3): Y250
- DYNC1LI1 (dynein cytoplasmic 1 light intermediate chain 1): Y197
- RBM17 (RNA binding motif protein 17): Y214; Y194
- ARHGAP12 (Rho GTPase activating protein 12): Y243
- CLINT1 (clathrin interactor 1): Y293
- G6PD (glucose-6-phosphate dehydrogenase): Y112
- BID (BH3 interacting domain death agonist): Y100
- CDC5L (cell division cycle 5 like): Y511
- IRS2 (insulin receptor substrate 2): Y625; Y632
- WAPL (WAPL cohesin release factor): Y452
- NELFE (negative elongation factor complex member E): Y367
- FLNB (filamin B): Y1407
- ERBB4 (erb-b2 receptor tyrosine kinase 4): Y1232
- POLR2A (RNA polymerase II subunit A): Y1853
- CCDC86 (coiled-coil domain containing 86): Y109
- LRRFIP1 (LRR binding FLII interacting protein 1): Y541
- MAPRE1 (microtubule associated protein RP/EB family member 1): Y268
- PAWR (pro-apoptotic WT1 regulator): Y177
- INPPL1 (inositol polyphosphate phosphatase like 1): Y1135
- PLEC (plectin): Y3225
- SND1 (staphylococcal nuclease and tudor domain containing 1): Y908
- CDK13 (cyclin dependent kinase 13): Y399
- NOAZFP (nucleolar atypical zinc finger): Y315
- GEMIN8 (gem nuclear organelle associated protein 8): Y179
- CHMP5 (charged multivesicular body protein 5): Y94
- SMG9 (SMG9 nonsense mediated mRNA decay factor): Y147
- ANLN (anillin, actin binding protein): Y671
- SMARCAD1 (SNF2 related chromatin remodeling ATPase with DExD box 1): Y217
- SLC7A6OS (solute carrier family 7 member 6 opposite strand): Y300
- MAP3K2 (mitogen-activated protein kinase kinase kinase 2): Y250
- SCAMP3 (secretory carrier membrane protein 3): Y35
- PPP1R11 (protein phosphatase 1 regulatory inhibitor subunit 11): Y64
- DDX39A (DExD-box helicase 39A): Y13
- LSR (lipolysis stimulated lipoprotein receptor): Y379
- PDLIM5 (PDZ and LIM domain 5): Y144
- SCRIB (scribble planar cell polarity protein): Y1360
- CAST (calpastatin): Y701
- RANBP3 (RAN binding protein 3): Y47
- CLTC (clathrin heavy chain): Y1477
- PPP1R2 (protein phosphatase 1 regulatory inhibitor subunit 2): Y148
